# connective tissue disease

Organism: Mus musculus
Source: Alliance of Genome Resources disease annotations
Further genes annotated only to more specific terms: 1929
Evidence codes: IEA electronic annotation; TAS traceable author statement

A musculoskeletal system disease that affects tissues such as skin, tendons, and cartilage.

Associated genes (13):
- n-TUtca2 (nuclear encoded tRNA selenocysteine 2 (anticodon TCA)): implicated, TAS (n-TUtca2<tm1Dhat>) PMID:19696890
- Snrpd1 (small nuclear ribonucleoprotein D1): implicated via orthology, IEA based on SNRPD1 (Hsa)
- Snrpa1 (small nuclear ribonucleoprotein polypeptide A'): implicated via orthology, IEA based on SNRPA1 (Hsa)
- Ltf (lactotransferrin): marker via orthology, IEA based on LTF (Hsa)
- Prkar1a (protein kinase, cAMP dependent regulatory, type I, alpha): implicated via orthology, IEA based on PRKAR1A (Hsa)
- Ipo8 (importin 8): implicated via orthology, IEA based on IPO8 (Hsa)
- Snrpc (U1 small nuclear ribonucleoprotein C): implicated via orthology, IEA based on SNRPC (Hsa)
- Eln (elastin): marker via orthology, IEA based on ELN (Hsa)
- Piezo2 (piezo-type mechanosensitive ion channel component 2): implicated via orthology, IEA based on PIEZO2 (Hsa)
- Snrpa (small nuclear ribonucleoprotein polypeptide A): implicated via orthology, IEA based on SNRPA (Hsa)
- Tgfb1 (transforming growth factor, beta 1): marker via orthology, IEA based on TGFB1 (Hsa)
- Emilin1 (elastin microfibril interfacer 1): implicated via orthology, IEA based on EMILIN1 (Hsa)
- Snrpb2 (U2 small nuclear ribonucleoprotein B): implicated via orthology, IEA based on SNRPB2 (Hsa)

Identifier: DOID:65
Synonyms: connective tissue diseases; connective tissue disorder; disorder of connective tissue
Parent terms: is a musculoskeletal system disease; is a Skin and Connective Tissue Diseases
Child terms with annotated genes: cutaneous lupus erythematosus (11); arterial tortuosity syndrome (3); autoimmune disease of skin and connective tissue (162); BCARD syndrome (1); bone disease (1503); Stickler syndrome (6); congenital vertical talus (1); hyaline fibromatosis syndrome (1); dermatomyositis (51); Osteopoikilosis (2); cartilage disease (257); fibrodysplasia ossificans progressiva (8); rheumatic disease (414); synovitis (18); pseudoxanthoma elasticum (11); interstitial lung disease (273); mucinoses (19); cutis laxa (16); cellulitis (8); Noonan syndrome (28); dental pulp disease (10); lipodystrophy (32); bullous skin disease (76); collagen disease (205); Peyronie's disease (1); Connective Tissue Neoplasms (451); systemic lupus erythematosus (157); homocystinuria (11)
